Structure: presumptive third segment of antenna
Species: Drosophila melanogaster
Database: Alliance of Genome Resources curated wild-type expression
Description: Region of the antennal disc that will develop into the third segment of the antenna.
Identifier: FBbt:00110814
Parent terms: is a anlage; part of antennal disc

Genes expressed here (9):
- rn (rotund): (third instar larval stage, in situ reporter)
- ss (spineless): (third instar larval stage, in situ reporter) PMID:20727877
- nmo (nemo): (third instar larval stage, in situ reporter) PMID:18757943
- dac (dachshund): (third instar larval stage, immunohistochemistry) PMID:18495104
- amos (absent MD neurons and olfactory sensilla): (prepupal stage P4, immunohistochemistry) PMID:12925594; (prepupal stage P1, immunohistochemistry) PMID:12925594; 8 more
- Dll (Distal-less): (third instar larval stage, immunohistochemistry) PMID:18495104; (third instar larval stage, immunohistochemistry) PMID:20727877; 1 more
- dsx (doublesex): (wandering third instar larval stage, in situ reporter) PMID:20454565
- hth (homothorax): (third instar larval stage, immunohistochemistry) PMID:18495104; (third instar larval stage, immunohistochemistry) PMID:20727877
- disco (disconnected): (third instar larval stage, in situ reporter) PMID:19756755
